NOBOX (NOBOX oogenesis homeobox)
Homo sapiens, ChEA3 tissue library, hematopoietic

Content: genes co-expressed with the factor in samples of this tissue

Co-expressed genes (300):
CES1P1, FKBP1A, RP11-268I9.4, BTBD7P2, PGAM1P12, FHOD1, HMGN1P4, AE000658.25, RAB17, TFDP3, RP3-468K18.5, AP000936.1, INAFM1, PPP2R5A, TNFSF13, CYP2AC1P, OR4C4P, CFAP97D1, AC079987.2, SLC66A2, PSMB9, RP11-401F2.2, EMC4, RNF19A, RP3-417G15.1,
RP11-184B22.2, RP11-927P21.4, TUSC3, RP11-314N13.10, NLRP6, RP11-77I22.4, PRDX3P4, RP11-344N17.12, AC073464.11, ELAVL3, RP11-359M6.2, TFE3, ABHD14B, TLR6, TMEM74B, INO80B, RP11-302F12.1, RPL30P12, SLAMF9, PARP12, HMGN1P38, USP29, RP4-803A2.1, ST13P16, CCDC9,
DUOX2, HMGCS2, CRLF3, CLEC3A, HPS3, TAMALIN, TICAM2, RP11-208P4.1, OGFOD3, PDS5B, ILDR1, PDK4, FRS3, DND1, GCLC, NOS3, FBXO9, IGLJ2, XRCC2, BX004987.1, CR848007.2, PADI1, MAP4K1, EOLA1, PPIAL4F,
ZNF703, CES1P2, SACK1H, RPS27P25, RP11-731D1.1, TTC39B, RP1-127B20.4, HCCS, RP11-101E19.7, SLCO6A1, RP11-809N8.6, SGK3, DHX40, CDH17, CES1, ATP5PD, DNAJC22, YTHDC1, RP13-824C8.2, AC110602.1, RPL30P11, SIGLEC9, TBC1D20, GALNT17, FKBP7,
SLC2A3P1, AC019129.1, RP11-253M7.3, SYT2, GOLGA2P5, TMEM71, VPS26B, SRA1, OPRM1, FKBP1C, MATN2, LTV1, SERTAD3, PSG8, RAB6C, CKAP2L, DDX19A, USP17L22, AC024560.3, WDR76, RP11-621H8.1, LEKR1, RP11-574K11.31, XX-CR54.1, CALM2P4,
SRBD1, HNRNPDLP2, HIPK4, SAYSD1, NBPF25P, FAM186A, METTL3, CGAS, PANK3, OR10J5, RNF181, RAD54B, TIMM8BP2, TTC9C, LILRA4, CYP20A1, CLK4, AC007040.11, GATM, PSG9, UBL7, POU2F2, BPIFA3, JAKMIP3, PPP1R14BP2,
BLCAP, SOX5, ZNF793, TATDN3, UQCR10, MPPE1, PRODH, TMC8, BCAP31P1, SPATA12, RP11-12K11.1, KCNJ18, RP11-389O22.5, DNASE1, LRIF1, ZNF90P3, STARD7, TNR, PDCD2L, TUBBP10, AC010522.1, NDUFS5P5, C9orf85, AHCYP4, RPS28P7,
SEPTIN12, ATN1, BMAL2, AC093850.1, CHCHD10, EIF1P1, KDM4C, CFDP1, SCARB2, RP3-393P12.1, NMT2, OR7E36P, RP11-631M6.2, PCDHB13, CRYL1, DNAJA1P2, UQCR11, NDUFB9P2, MROH7, IGLJ3, GHDC, PTGR2, FGD4, AC007969.5, RPL23AP35,
RP11-807E13.2, PTCH1, AC008280.1, ODR4, RP1-4G17.5, ADAP2, RP11-507E23.1, C19orf84, PATE3, EFHB, TRIM7, CTC-554D6.1, APPBP2, SERPINB8, RP11-114M5.3, AC018738.2, FAM238B, RABIF, PEAK3, HERC2, RP11-692N5.2, WDR12, RHBDD2, IFT80, RP1-253B10.2,
MYCL, DMRT1, DNAAF1, GDPD2, ZNF587B, RP11-120I21.3, TMEM35A, RPL34P23, RPL17-C18orf32, CTD-2301A4.1, NLGN4Y, NEMP2, TUBBP9, EMP1, PIAS4, ZNF445, C10orf67, MRPL53, RP11-484L7.1, RP11-651P23.4, KCTD9, PABPC3, REPS2, DNAJC2, DOC2A,
SPRED1, PROC, KDM7A, EPC2, SDF2, GDI1, RNPS1P1, MTO1, CENPW, CCDC157, ZBED11, PLPP2, HSP90AB2P, RPS24P13, RTN4R, OTUB2, OR13I1P, EIF2AK1, ZNF101, TMEM8B, AGMO, RPS28, IRF2BPL, RP11-436P7.2, ZBED8L,
CD63, KSR2, RPL23AP8, DUXAP7, ABHD15, TMEM127, AP000662.9, AC127070.1, PRICKLE3, CD2AP, MSNP1, LY6G5C, RP11-162A23.5, SPECC1, UBP1, TMEM63A, INTS3, CTD-2033A16.2, TNFSF12, RP11-820K3.3, RNF44, CSF2RA, EEF1DP4, HNF4A, CKS1BP3
